GO term: urate transmembrane transporter activity
Species: Mus musculus
Database: Gene Ontology annotations
Description: Enables the transfer of urate from one side of a membrane to the other. Urate is the anion of uric acid, 2,6,8-trioxypurine, the end product of purine metabolism in certain mammals and the main excretory product in uricotelic animals.
Identifier: GO:0015143
Synonyms: uric acid transmembrane transporter activity
Parent terms: is a salt transmembrane transporter activity
Aspect: molecular function
Evidence codes: IDA direct assay; IEA electronic annotation; IMP mutant phenotype; ISO sequence orthology; ISS sequence or structural similarity

Genes annotated directly (13):
- Slc29a3 (solute carrier family 29 (nucleoside transporters), member 3): enables, ISS; IEA; ISO
- Slc17a2 (solute carrier family 17 (sodium phosphate), member 2): enables, IDA PMID:25972451; IEA
- Slc17a1 (solute carrier family 17 (sodium phosphate), member 1): enables, IEA
- Slc2a9 (solute carrier family 2 (facilitated glucose transporter), member 9): enables, IDA PMID:19587147; IMP PMID:25100214; IDA (occurs in plasma membrane) PMID:18842065; IEA; 1 more
- Slc52a2 (solute carrier protein 52, member 2): enables, ISO
- Abcc4 (ATP-binding cassette, sub-family C member 4): enables, ISS; IEA; ISO
- Abcg2 (ATP binding cassette subfamily G member 2 (Junior blood group)): enables, ISS; ISO
- Slc17a3 (solute carrier family 17 (sodium phosphate), member 3): enables, IMP PMID:38641061; ISS; IEA; ISO
- Slc22a13 (solute carrier family 22 (organic cation transporter), member 13): enables, ISO
- Abcg3 (ATP binding cassette subfamily G member 3): enables, ISO
- Slc22a12 (solute carrier family 22 (organic anion/cation transporter), member 12): enables, IDA PMID:14747372; ISO
- Slc17a4 (solute carrier family 17 (sodium phosphate), member 4): enables, IDA PMID:22460716; IEA; ISO
- Slc23a1 (solute carrier family 23 (nucleobase transporters), member 1): enables, IDA PMID:36749388; IEA; ISO
